Disease: autosomal recessive pyridoxine-refractory sideroblastic anemia 2
Species: Saccharomyces cerevisiae S288C
Database: Alliance of Genome Resources disease annotations
Description: A sideroblastic anemia that is characterized by microcytic hypochromic anemia and iron overload, and has material basis in autosomal recessive inheritance of mutation in the SLC25A38 gene.
Identifier: DOID:0060065
Synonyms: autosomal recessive pyridoxine-refractory sideroblastic anaemia 2; pyridoxine-refractory autosomal recessive sideroblastic anaemia; pyridoxine-refractory autosomal recessive sideroblastic anemia; pyridoxine-refractory sideroblastic anemia 2; SIDBA2; SIDEROBLASTIC ANEMIA 2
Parent terms: is a autosomal recessive disease; is a sideroblastic anemia
Evidence codes: IEA electronic annotation

Associated genes (1):
- HEM25 (Hem25p): implicated via orthology, IEA based on SLC25A38 (Hsa)
